Disease: amyotrophic lateral sclerosis-parkinsonism/dementia complex 1
Species: Rattus norvegicus
Database: Alliance of Genome Resources disease annotations
Description: A neurodegenerative disease characterized by chronic, progressive amyotrophic lateral sclerosis and parkinsonism-dementia. Susceptibility to this disease is influenced by heterozygous mutation in TRPM7 on 15q21.2.
Identifier: DOID:0111246
Synonyms: ALS-PDC; amyotrophic lateral sclerosis, Guam form; AMYOTROPHIC LATERAL SCLEROSIS-PARKINSONISM-DEMENTIA COMPLEX; amyotrophic lateral sclerosis, parkinsonism, dementia complex of Guam; Amyotrophic lateral sclerosis-parkinsonism-dementia of Guam syndrome; Guam disease
Parent terms: is a dementia; is a Parkinson's disease; is a amyotrophic lateral sclerosis
Evidence codes: IEA electronic annotation

Associated genes (1):
- Trpm7 (transient receptor potential cation channel, subfamily M, member 7): implicated via orthology, IEA based on TRPM7 (Hsa)
